beta2-adrenergic receptor activity
Xenopus tropicalis, Gene Ontology annotations

Combining with epinephrine or norepinephrine to initiate a change in cell activity via activation of a G protein, with pharmacological characteristics of beta2-adrenergic receptors.

Identifier: GO:0004941
Synonyms: beta2 adrenoceptor
Parent terms: is a beta-adrenergic receptor activity
Aspect: molecular function
Evidence codes: IBA biological aspect of ancestor; IEA electronic annotation

Genes annotated directly (1):
- adrb2 (adrenoceptor beta 2): enables, IEA; IBA
